NISCH (Homo sapiens): relations recorded in curated interaction databases

NISCH interacts with ABT1 (BioGRID) [PMID 33961781]; ALK (IntAct/BioGRID) [PMID 35384245]; AR (HPRD) [PMID 15028622]; ARF6 (BioGRID) [PMID 34079125]; ARID3A (IntAct/BioGRID) [PMID 27173435]; ARIH1 (BioGRID) [PMID 27565346]; ATP6V1G2 (BioGRID) [PMID 33961781]; BAP1 (BioGRID) [PMID 35446349]; BCAR1 (BioGRID) [PMID 33001583]; BTG3 (IntAct) [PMID 35914814]; C11orf52 (BioGRID) [PMID 34079125]; CAV1 (BioGRID) [PMID 34079125]; CDC42 (BioGRID) [PMID 31871319]; CFTR (IntAct) [PMID 36012204]; CLIC6 (IntAct) [PMID 35914814]; CLUAP1 (BioGRID) [PMID 29615496]; CNKSR3 (IntAct/BioGRID) [PMID 28514442, 33961781]; CREBBP (IntAct/BioGRID) [PMID 27173435]; CSNK1G2 (IntAct/BioGRID) [PMID 28514442]; CTBP1 (IntAct/BioGRID) [PMID 27173435]; CUL3 (IntAct/BioGRID) [PMID 21145461, 35563538]; CXADR (BioGRID) [PMID 34079125]; DIRAS3 (BioGRID) [PMID 34079125]; DNAJC5 (BioGRID) [PMID 33957083]; DPP4 (BioGRID) [PMID 34709727].
NISCH interacts with EEA1 (IntAct) [PMID 23386062]; EGFR (IntAct/BioGRID) [PMID 35384245]; EGLN3 (BioGRID) [PMID 26972000]; EIF4ENIF1 (IntAct/BioGRID) [PMID 27173435]; EPHA2 (IntAct/BioGRID) [PMID 35384245]; EPHA3 (IntAct/BioGRID) [PMID 35384245]; EPHA4 (IntAct/BioGRID) [PMID 35384245]; EPHA5 (IntAct/BioGRID) [PMID 35384245]; EPHA7 (IntAct/BioGRID) [PMID 35384245]; EPHA8 (IntAct/BioGRID) [PMID 35384245]; EPHB2 (IntAct/BioGRID) [PMID 35384245]; ERF (IntAct/BioGRID) [PMID 27173435]; ESR2 (BioGRID) [PMID 29509190]; FAM120C (BioGRID) [PMID 29395067]; FAM219B (BioGRID) [PMID 33961781]; FGF11 (BioGRID) [PMID 33961781]; FGFR1 (IntAct/BioGRID) [PMID 35384245]; FGFR4 (IntAct/BioGRID) [PMID 35384245]; FLOT1 (BioGRID) [PMID 34079125]; FOXH1 (IntAct/BioGRID) [PMID 25609649]; GID8 (BioGRID) [PMID 33961781]; GJA1 (BioGRID) [PMID 34079125]; GJD3 (BioGRID) [PMID 34079125]; GRB2 (IntAct/BioGRID) [PMID 21706016]; HAVCR2 (IntAct/BioGRID) [PMID 28514442, 33961781].
NISCH interacts with HAX1 (BioGRID) [PMID 32877691]; HELZ (IntAct/BioGRID) [PMID 27173435]; HSCB (IntAct/BioGRID) [PMID 28380382]; IGF1R (IntAct/BioGRID) [PMID 35384245]; IGFBP4 (BioGRID) [PMID 33961781]; INS (BioGRID) [PMID 32457219]; INSR (IntAct/BioGRID) [PMID 35384245]; IRS1 (BioGRID) [PMID 11912194]; IRS2 (BioGRID) [PMID 11912194]; IRS4 (IntAct/BioGRID/HPRD) [PMID 11912194, 25036637]; ITGA5 (HPRD) [PMID 15028619]; KCNE3 (BioGRID) [PMID 33961781]; KCNK3 (IntAct) [PMID 36012204]; KIAA1671 (IntAct/BioGRID) [PMID 27173435]; KRAS (BioGRID) [PMID 34079125]; LACC1 (IntAct) [PMID 27478939]; LAMP1 (IntAct/BioGRID) [PMID 29568061, 34079125]; LAMP2 (BioGRID) [PMID 34079125]; LAMP3 (IntAct/BioGRID) [PMID 23386062, 34079125]; LAMTOR1 (BioGRID) [PMID 34079125]; LCK (BioGRID) [PMID 34079125]; LEAP2 (BioGRID) [PMID 33961781]; LGR4 (BioGRID) [PMID 24639526]; LMBR1L (BioGRID) [PMID 31073040]; LYN (BioGRID) [PMID 34079125].
NISCH interacts with MANSC1 (IntAct/BioGRID) [PMID 28514442]; MARF1 (IntAct/BioGRID) [PMID 27173435]; MRPS17 (BioGRID) [PMID 33961781]; NMB (BioGRID) [PMID 33961781]; NRAS (IntAct/BioGRID) [PMID 30194290]; NTRK1 (IntAct/BioGRID) [PMID 35384245]; NTRK2 (IntAct/BioGRID) [PMID 35384245]; NTRK3 (IntAct/BioGRID) [PMID 35384245]; NUDCD3 (IntAct) [PMID 25036637]; NUP50 (IntAct/BioGRID) [PMID 27173435]; OCLN (BioGRID) [PMID 34079125]; ODAM (IntAct/BioGRID) [PMID 28514442]; OGT (BioGRID) [PMID 32994395]; PAN2 (IntAct/BioGRID) [PMID 27173435]; PCGF3 (IntAct/BioGRID) [PMID 27173435]; PCGF5 (IntAct/BioGRID) [PMID 27173435]; PER1 (BioGRID) [PMID 33961781]; PIK3R1 (IntAct/BioGRID) [PMID 27173435, 32203420, 35271311]; PIK3R2 (BioGRID) [PMID 35271311]; PIK3R3 (IntAct/BioGRID) [PMID 28514442, 33961781]; PLEKHA4 (BioGRID) [PMID 31091453]; PNOC (BioGRID) [PMID 33961781]; POM121C (IntAct/BioGRID) [PMID 27173435]; PSMC1 (BioGRID) [PMID 33961781]; PTGER4 (IntAct/BioGRID) [PMID 28298427].
NISCH interacts with RAB11A (BioGRID) [PMID 34079125]; RAB14 (IntAct) [PMID 23386062]; RAB2A (BioGRID) [PMID 34079125]; RAB35 (BioGRID) [PMID 34079125]; RAB4A (BioGRID) [PMID 34079125]; RAB5A (BioGRID) [PMID 34079125]; RAB7A (BioGRID) [PMID 34432599]; RAB9A (IntAct/BioGRID) [PMID 23386062, 29568061, 34079125]; RAC1 (BioGRID) [PMID 31871319]; RAC2 (BioGRID) [PMID 31871319]; RAC3 (BioGRID) [PMID 31871319]; RGS2 (BioGRID) [PMID 33961781]; RHOA (BioGRID) [PMID 31871319]; RHOB (BioGRID) [PMID 31871319, 34079125]; RHOD (BioGRID) [PMID 31871319]; RHOF (BioGRID) [PMID 31871319]; RHOG (BioGRID) [PMID 31871319]; RHOH (BioGRID) [PMID 31871319]; RHOJ (BioGRID) [PMID 31871319]; RHOQ (BioGRID) [PMID 31871319]; RHOU (BioGRID) [PMID 31871319]; RIGI (BioGRID) [PMID 32513696]; RIN3 (IntAct) [PMID 31413325]; RND1 (BioGRID) [PMID 31871319]; RND2 (BioGRID) [PMID 31871319].
NISCH interacts with RND3 (BioGRID) [PMID 31871319]; ROR2 (IntAct/BioGRID) [PMID 35384245]; RPL19 (IntAct/BioGRID) [PMID 30021884]; RPS6KA2 (BioGRID) [PMID 31678930]; SCHIP1 (IntAct) [PMID 20195357]; SENP3 (BioGRID) [PMID 35108640]; SGK3 (IntAct/BioGRID) [PMID 32707033]; SHARPIN (BioGRID) [PMID 33961781]; SIRT6 (BioGRID) [PMID 34244565]; SLC31A1 (BioGRID) [PMID 33961781]; SOWAHA (IntAct/BioGRID) [PMID 27173435]; SPATA46 (BioGRID) [PMID 33961781]; SPRTN (BioGRID) [PMID 33567341, 33961781]; SRP14 (BioGRID) [PMID 33961781]; STYK1 (IntAct/BioGRID) [PMID 35384245]; TFRC (BioGRID) [PMID 34709727]; TGOLN2 (IntAct/BioGRID) [PMID 29568061]; TOP3B (BioGRID) [PMID 35748872]; TRIM25 (IntAct) [PMID 22810585, 28169297]; TRIM67 (BioGRID) [PMID 36215168]; UBE2A (BioGRID) [PMID 28031328]; UBE2M (IntAct/BioGRID) [PMID 28514442, 28581483, 33961781]; UNC119 (IntAct/BioGRID) [PMID 28514442, 33961781]; USP14 (BioGRID) [PMID 30425250]; VHL (BioGRID) [PMID 35205757].
NISCH interacts with WEE2-AS1 (BioGRID) [PMID 36168628]; YWHAE (BioGRID) [PMID 35271311]; YWHAZ (BioGRID) [PMID 35271311]; ZC3H3 (BioGRID) [PMID 33961781]; ZNF414 (BioGRID) [PMID 33961781]; ZNF444 (BioGRID) [PMID 33961781]; ZNF747 (BioGRID) [PMID 33961781]; ZNF764 (BioGRID) [PMID 33961781].